CRD-mediated mRNA stability complex
Macaca mulatta, Gene Ontology annotations

A protein complex that binds to, and promotes stabilization of, mRNA molecules containing the coding region instability determinant (CRD). In human, it may consist of IGF2BP1, HNRNPU, SYNCRIP/HNRNPQ, YBX1, and DHX9.

Identifier: GO:0070937
Synonyms: coding-region determinant of instability-mediated mRNA stability complex; coding-region instability determinant -mediated mRNA stability complex
Parent terms: is a intracellular protein-containing complex
Aspect: cellular component
Evidence codes: IBA biological aspect of ancestor; IEA electronic annotation

Genes annotated directly (5):
- CSDE1 (cold shock domain containing E1): part of, IBA; IEA
- DHX9 (DExH-box helicase 9): part of, IEA
- HNRNPU (heterogeneous nuclear ribonucleoprotein U): part of, IEA
- IGF2BP1 (insulin like growth factor 2 mRNA binding protein 1): part of, IEA
- SYNCRIP (synaptotagmin binding cytoplasmic RNA interacting protein): part of, IBA; IEA
